Cell type: Immature β cell, Pancreatic islet
Species: Mus musculus
Database: CellMarker 2.0
Papers: CD81 marks immature and dedifferentiated pancreatic β-cells. Molecular metabolism 2021 (PMID 33582383)
Tissue: Pancreatic islet
Condition: normal

Marker genes (4):
- Cd81 (CD81 antigen): experiment (PMID 33582383)
- Chga (chromogranin A): experiment (PMID 33582383)
- Mafb (MAF bZIP transcription factor B): experiment (PMID 33582383)
- Rbp4 (retinol binding protein 4, plasma): experiment (PMID 33582383)
